microRNA set: ER overload response
Species: Homo sapiens
Database: miEAA, miRPathDB GO Biological process mature

microRNAs (16):
- hsa-miR-638
- hsa-miR-214-3p
- hsa-miR-106a-5p
- hsa-miR-10b-5p
- hsa-miR-410-3p
- hsa-miR-9-5p
- hsa-miR-1207-5p
- hsa-miR-30a-5p
- hsa-miR-4763-3p
- hsa-miR-96-5p
- hsa-miR-215-5p
- hsa-miR-222-3p
- hsa-miR-301b-3p
- hsa-miR-200a-3p
- hsa-miR-5587-3p
- hsa-miR-199a-5p
